Organism: Homo sapiens
Source: miEAA, NPInter mature

microRNAs (4):
hsa-miR-744-3p, hsa-miR-10a-3p, hsa-miR-10b-3p, hsa-miR-147b-3p

microRNA set: JAZF1-AS1
